Organism: Homo sapiens
Source: Probes & Drugs

Targets (5):
- DRD1 (dopamine receptor D1): cellular pActivity 5.96
- DRD2 (dopamine receptor D2): cellular pActivity 8.68
- DRD3 (dopamine receptor D3): cellular pActivity 7.92
- DRD4 (dopamine receptor D4): cellular pActivity 9.16
- HTR2A (5-hydroxytryptamine receptor 2A): cellular pActivity 6.68

Compound: PD133388
